# filipinos

Organism: Homo sapiens
Source: Harmonizome dataset GeneRIF Biological Term Annotations
Set type: biological term
Association: gene-biological term associations from literature-supported statements describing functions of genes
Measurement: association by literature curation

Genes (11):
- MC4R (melanocortin 4 receptor)
- GABRB3 (gamma-aminobutyric acid type A receptor subunit beta3)
- IL4 (interleukin 4)
- FTO (FTO alpha-ketoglutarate dependent dioxygenase)
- ADIPOQ (adiponectin, C1Q and collagen domain containing)
- IL4R (interleukin 4 receptor)
- IL13 (interleukin 13)
- CTLA4 (cytotoxic T-lymphocyte associated protein 4)
- PDCD1 (programmed cell death 1)
- CDH13 (cadherin 13)
- KNG1 (kininogen 1)
